Organism: Rattus norvegicus
Source: Rat Genome Database disease ontology annotations
Evidence codes: ISO sequence orthology

Genes annotated directly (1):
- Capn3 (calpain 3): ISO from OMIM; ISO from ClinVar PMID:10330340

Disease: Autosomal Dominant Limb-Girdle Muscular Dystrophy Type 4
A disease characterized by onset of proximal muscle weakness in young adulthood.
Identifier: DOID:9006843
Synonyms: autosomal dominant limb-girdle muscular dystrophy 4; LGMD1I; LGMDD4; limb-girdle muscular dystrophy type 1I
Parent terms: is a autosomal dominant limb-girdle muscular dystrophy
